GO term: Golgi reassembly
Species: Sus scrofa
Database: Gene Ontology annotations
Description: The reformation of the Golgi following its breakdown and partitioning contributing to Golgi inheritance.
Identifier: GO:0090168
Synonyms: Golgi apparatus reassembly
Parent terms: is a Golgi organization; is a cellular component assembly; part of Golgi inheritance
Aspect: biological process
Evidence codes: IBA biological aspect of ancestor; IEA electronic annotation

Genes annotated directly (3):
- VCPIP1 (valosin containing protein interacting protein 1): involved in, IBA
- PDCD10 (programmed cell death 10): involved in, IBA; IEA
- YWHAZ (tyrosine 3-monooxygenase/tryptophan 5-monooxygenase activation protein zeta): involved in, IEA
